Gene list: LETM1
Species: Homo sapiens
Database: Enrichr library BioPlex 2017
Set type: proteins that physically interact with the named protein or belong to its complex
Resource: http://bioplex.hms.harvard.edu/

Genes (10):
ATP6V0D1 CYP1A1 FGB HSD3B2 LYPD4 MRPS11 PCDHGB4 RNF19B SNRNP27 USP47
